# protein K33-linked deubiquitination (GO:1990168)

Organism: Mus musculus
Source: miEAA, GO Annotations indirect mature

microRNAs (6):
- mmu-miR-136-5p
- mmu-miR-181a-5p
- mmu-miR-23a-3p
- mmu-miR-29b-3p
- mmu-miR-466q
- mmu-miR-873a-5p
